Gene list: nms complex
Species: Homo sapiens
Database: Harmonizome dataset COMPARTMENTS Text-mining Protein Localization Evidence Scores
Description: A supercomplex formed by the association of two subcomplexes (known as MIND and Ndc80 in Schizosaccharomyces) with additional proteins at the kinetochores of condensed nuclear chromosomes. (Gene Ontology, GO_0031617)
Set type: cellular component
Association: protein-cellular component associations from automated text-mining of biomedical literature
Measurement: association by text-mining

Genes (8):
- KNL1 (kinetochore scaffold 1)
- ZWINT (ZW10 interacting kinetochore protein)
- ZWILCH (zwilch kinetochore protein)
- NMS (neuromedin S)
- ZW10 (zw10 kinetochore protein)
- CENPC (centromere protein C)
- CENPE (centromere protein E)
- AURKB (aurora kinase B)
